L-leucine catabolic process
Drosophila melanogaster, Gene Ontology annotations

The chemical reactions and pathways resulting in the breakdown of L-leucine.

Identifier: GO:0006552
Synonyms: L-leucine breakdown; L-leucine catabolism; L-leucine degradation
Parent terms: is a L-leucine metabolic process; is a branched-chain amino acid catabolic process; is a proteinogenic amino acid catabolic process
Aspect: biological process
Evidence codes: IBA biological aspect of ancestor; IEA electronic annotation; IMP mutant phenotype; ISS sequence or structural similarity

Genes annotated directly (10):
- Bcat (Branched chain amino acid transaminase): involved in, IMP PMID:33889813; IMP PMID:39838082
- BckdhA (Branched chain keto acid dehydrogenase E1 subunit alpha): involved in, IMP PMID:39838082
- BckdhB (Branched chain keto acid dehydrogenase E1 subunit beta): involved in, IMP PMID:39838082
- CG6638 (uncharacterized protein): involved in, ISS; IBA; IEA
- CG8778 (uncharacterized protein): involved in, ISS
- Dbct (Dihydrolipoamide branched chain transacylase E2): involved in, IMP PMID:32680850; IMP PMID:39838082
- Dld: involved in, IMP PMID:39838082
- Hmgcl (3-Hydroxymethyl-3-methylglutaryl-CoA lyase): involved in, ISS; IBA
- Mccc1 (Methylcrotonoyl-CoA carboxylase 1): involved in, ISS
- Mccc2 (Methylcrotonoyl-CoA carboxylase 2): involved in, ISS; IBA; IEA
